MCOLN3 (Homo sapiens): relations recorded in curated interaction databases

MCOLN3 interacts with ABCA3 (IntAct/BioGRID) [PMID 26186194, 28514442, 33961781]; ABHD16A (IntAct/BioGRID) [PMID 26186194, 28514442, 33961781]; ACY3 (BioGRID) [PMID 33961781]; ATP13A2 (IntAct/BioGRID) [PMID 26186194, 28514442, 33961781]; ATP2A3 (IntAct/BioGRID) [PMID 26186194, 28514442, 33961781]; ATP8B2 (IntAct/BioGRID) [PMID 26186194, 28514442, 33961781]; BPNT2 (IntAct/BioGRID) [PMID 26186194, 28514442]; BSCL2 (BioGRID) [PMID 26186194]; BTN3A3 (IntAct/BioGRID) [PMID 28514442, 33961781]; CCR6 (BioGRID) [PMID 33961781]; CLCN7 (IntAct/BioGRID) [PMID 26186194, 28514442, 33961781]; COA1 (IntAct/BioGRID) [PMID 26186194, 28514442, 33961781]; CYB5R1 (IntAct/BioGRID) [PMID 26186194, 28514442, 33961781]; CYP51A1 (BioGRID) [PMID 26186194]; DAGLA (IntAct/BioGRID) [PMID 26186194, 28514442, 33961781]; DCAF4 (BioGRID) [PMID 30945288]; DCAKD (IntAct/BioGRID) [PMID 26186194, 28514442, 33961781]; DDX39A (BioGRID) [PMID 32393512]; DHRS7 (IntAct/BioGRID) [PMID 26186194, 28514442, 33961781]; DNAJC11 (IntAct/BioGRID) [PMID 26186194, 28514442, 33961781]; DPY19L4 (IntAct/BioGRID) [PMID 26186194, 28514442, 33961781]; ERMP1 (BioGRID) [PMID 26186194]; FAM131B (BioGRID) [PMID 26186194]; GABRB3 (IntAct/BioGRID) [PMID 26186194, 28514442, 33961781]; GET1 (IntAct/BioGRID) [PMID 26186194, 28514442, 33961781].
MCOLN3 interacts with GPAA1 (BioGRID) [PMID 26186194]; GRAMD1A (IntAct/BioGRID) [PMID 26186194, 28514442, 33961781]; HLA-C (BioGRID) [PMID 33961781]; ITGA6 (BioGRID) [PMID 26186194]; KCNJ8 (IntAct/BioGRID) [PMID 26186194, 28514442, 33961781]; KCNQ5 (IntAct/BioGRID) [PMID 26186194, 28514442, 33961781]; KDF1 (BioGRID) [PMID 32239614]; LSR (BioGRID) [PMID 26186194]; MCOLN1 (IntAct/BioGRID) [PMID 26186194, 28514442, 33961781]; MCOLN2 (IntAct/BioGRID) [PMID 26186194, 28514442, 33961781]; MFAP3 (IntAct/BioGRID) [PMID 26186194, 28514442, 33961781]; PACC1 (BioGRID) [PMID 26186194]; PGAP1 (IntAct/BioGRID) [PMID 26186194, 28514442]; PIGO (BioGRID) [PMID 26186194]; POMGNT1 (IntAct/BioGRID) [PMID 26186194, 28514442, 33961781]; PXYLP1 (IntAct/BioGRID) [PMID 28514442]; RDH11 (BioGRID) [PMID 26186194]; RETSAT (BioGRID) [PMID 26186194]; RNF130 (IntAct/BioGRID) [PMID 26186194, 28514442, 33961781]; SCAP (IntAct/BioGRID) [PMID 26186194, 28514442, 33961781]; SEMA4C (BioGRID) [PMID 26186194]; SGPP1 (IntAct/BioGRID) [PMID 26186194, 28514442, 33961781]; SLC12A2 (BioGRID) [PMID 26186194]; SLC12A9 (IntAct/BioGRID) [PMID 26186194, 28514442, 33961781]; SLC27A3 (BioGRID) [PMID 26186194].
MCOLN3 interacts with SNX14 (IntAct/BioGRID) [PMID 26186194, 28514442, 33961781]; SRPK2 (IntAct/BioGRID) [PMID 23602568]; ST7 (BioGRID) [PMID 26186194]; ST7L (IntAct/BioGRID) [PMID 26186194, 28514442, 33961781]; THEM6 (BioGRID) [PMID 26186194]; TMEM131 (IntAct/BioGRID) [PMID 26186194, 28514442, 33961781]; TMEM131L (BioGRID) [PMID 26186194]; TMEM177 (BioGRID) [PMID 26186194]; TMEM219 (IntAct/BioGRID) [PMID 26186194, 28514442, 33961781]; TMEM59L (IntAct/BioGRID) [PMID 26186194, 28514442, 33961781]; TMX4 (IntAct/BioGRID) [PMID 26186194, 28514442, 33961781]; TTC17 (IntAct/BioGRID) [PMID 26186194, 28514442, 33961781]; TUSC3 (IntAct/BioGRID) [PMID 26186194, 28514442, 33961781]; UPK3BL1 (IntAct/BioGRID) [PMID 26186194, 28514442, 33961781].